Organism: Homo sapiens
Source: Harmonizome dataset Pathway Commons Protein-Protein Interactions
Set type: interacting protein
Association: protein-protein associations from low-throughput or high-throughput protein-protein interaction data
Measurement: association by data aggregation

Genes (57):
PGD, NANS, LDHA, RPSA, SUMO2, EIF3M, IDH1, RPL5, MDH1, RPS4X, TKFC, OXCT1, RPLP0, PRKDC, SPTAN1, PSAT1, DDX39B, ACTN1, RPL7, RBBP7, FASN, COPS5, IARS2, PSMD1, HSPA1B,
HSP90AA1, SUGT1, EEF2, SKIL, NUMA1, TCP1, HSPD1, EIF3H, UBA1, HSPH1, FLNA, MTHFD1, RPS3A, RPS6, GNAI2, TPM3, THOP1, PSMB5, DDX39A, GAPDH, SORD, ALDOA, XPO1, MYH9, PKM,
AARS1, UBC, DSTN, HSP90AB1, ACTG1, GLRX3, PGK1

Gene set: C12orf10
chromosome 12 open reading frame 10.  (NCBI Entrez Gene Database, 60314)
Link: http://www.ncbi.nlm.nih.gov/gene/60314
